cAMP biosynthetic process
Danio rerio, ZFIN single-gene phenotypes, by affected structure or process

The chemical reactions and pathways resulting in the formation of the nucleotide cAMP (cyclic AMP, adenosine 3',5'-cyclophosphate).

Identifier: GO:0006171
Synonyms: 3',5' cAMP biosynthesis; 3',5' cAMP biosynthetic process; 3',5'-cAMP biosynthesis; 3',5'-cAMP biosynthetic process; adenosine 3',5'-cyclophosphate biosynthesis; adenosine 3',5'-cyclophosphate biosynthetic process
Parent terms: is a purine ribonucleotide biosynthetic process; is a cyclic nucleotide biosynthetic process; is a cAMP metabolic process
Aspect: biological process

Genes whose perturbation gives this phenotype (1):
- nme2b.1 (NME/NM23 nucleoside diphosphate kinase 2b, tandem duplicate 1): (decreased rate) f1Tg + MO2-nme2b.1 ZDB-PUB-091023-23
